Organism: Homo sapiens
Source: Harmonizome dataset DisGeNET Gene-Phenotype Associations
Set type: phenotype
Association: gene-phenotype associations curated from genetic association studies
Measurement: genetic association by data aggregation from genome-wide association and other genetic association studies

Genes (8):
- ACAD8 (acyl-CoA dehydrogenase family member 8)
- ACADSB (acyl-CoA dehydrogenase short/branched chain)
- AUH (AU RNA binding methylglutaconyl-CoA hydratase)
- DHCR7 (7-dehydrocholesterol reductase)
- FSIP1 (fibrous sheath interacting protein 1)
- HSD17B10 (hydroxysteroid 17-beta dehydrogenase 10)
- MX1 (MX dynamin like GTPase 1)
- ROGDI (rogdi atypical leucine zipper)

Gene set: 2-Methyl-3-Hydroxybutyric Aciduria
Link: https://www.disgenet.org/browser/0/1/0/C3266731
